Organism: Mus musculus (genes given as human orthologs)
Source: Harmonizome dataset MPO Gene-Phenotype Associations
Set type: phenotype
Association: gene-phenotype associations from phenotyping studies of knockout mice
Measurement: association by various assays depending on phenotype

Genes (60):
ADORA2B, ARRB2, ASH1L, BAG4, CAV1, CEBPB, CRH, CTSC, CXCR2, DUSP1, FLT3, FOS, FOXP3, IFNG, IFNGR1, IL10, IL10RA, IL1RN, IL27RA, IL6ST, ING4, INPP5D, IRF1, ITGB2, LAT2,
LDLR, LEPR, LIF, LRRC4C, LYN, MAVS, MC4R, MEFV, MEP1A, MIR122, NCKAP1L, NCOA3, NFE2L2, NLRC3, NLRP3, NLRX1, PCSK1, POMC, PRF1, PTPN6, RAB27A, RAMP1, RHBDD3, SCARB1, SIRT3,
SMG1, STX11, TBC1D23, TBK1, THBD, TIPE2, TLR4, TP53, TRAFD1, USP18

Gene list: increased circulating interleukin-6 level
increase in the amount in the blood of a cytokine that stimulates the growth and differentiation of B-cells and is also a growth factor for hybridomas and plasmacytomas, and is produced by many different cells including T-cells, monocytes and fibroblasts (Mammalian Phenotype Ontology, MP_0008596)
Link: http://www.informatics.jax.org/searches/Phat.cgi?id=MP:0008596
